# PMC7300082-41598 2020 66556 MOESM11 ESM.xlsx-Supplementary Table 10-FOSB FOSB

Organism: Homo sapiens
Source: Enrichr library Rummagene transcription factors
Set type: gene sets mined from supplementary tables of open-access papers
Resource: https://rummagene.com/

Genes (26):
ABCA1 ADGRL4 CAPZB DUSP5 EIF2AK2 EPRS1 F2RL2 FKBP5 GNAO1 GRID1 HSPA9 IKBKG IRF5 MBL2 NFKBIB NT5E NUCLEOLIN PGRMC1 PLAC8 PPP2R5B PSIP1 RPS4X SERPINA1 SGCG SMPX
TGFA

Study: PMC7300082
